# PMC1766780__F2

Organism: Homo sapiens
Source: Harmonizome dataset PFOCR Pathway Figure Associations 2024
Set type: pathway
Association: protein-pathway associations extracted from figures in published literature
Measurement: association by literature curation

Cytokine signalling and the pathogenesis of severe combined immunodeficiency (SCID) (Pathway Figure Optical Character Recognition, )

Genes (7):
IL21, IL9, IL4, IL15, JAK1, IL2, IL7

Study: PMC1766780
Link: https://pfocr.wikipathways.org/figures/PMC1766780__F2.html
